Organism: Homo sapiens
Source: ChEA3 tissue library, circulatory
Content: genes co-expressed with the factor in samples of this tissue

Co-expressed genes (300):
RAB11FIP2, EPS15, TRIM33, PIK3C3, ACAP2, ZKSCAN8, RUFY2, HACE1, SMAD4, SP3, STXBP4, MED13, POLK, TMEM106B, CARF, BRWD1, ERBIN, ZNF780B, MYO9A, NCOA2, GK5, TAOK1, ZDHHC17, FBXL4, ZNF780A,
FBXL20, MLH3, UBXN7, ZNF568, OXR1, METTL15, ZNF224, CHIC1, HELZ, PYGO1, ZYG11B, RBM27, MKLN1, TTC39B, RBM12B, ZNF234, SLC35A3, PPP1R12A, PPM1A, MED13L, ARIH1, NEK1, TRPM7, NPHP3, MINDY2,
CPLANE1, RNF217, FER, APPL1, CREB1, CNTLN, ABRAXAS1, ARID2, ZBTB41, SMAD5, BTAF1, PTEN, FBXL3, NF1, LRIG2, TULP4, EPM2AIP1, TBL1XR1, TAPT1, DCUN1D4, ZNF626, NUFIP2, CFAP97, KIAA0825, PJA2,
ZNF788P, LRRC58, ZNF605, CEP350, PHF3, ZNF548, PIAS2, TNRC6B, GTPBP10, FAM120C, CUL5, ZNF621, ANKRD13C, STAM2, BICRAL, CTD-2245F17.3, DNAL1, ZNF441, DMXL1, OSBPL8, TASOR, UBR2, OTULIN, PPIP5K2, KANSL1L,
RUFY3, PTAR1, ZNF717, S100PBP, USF3, RC3H1, ZNF160, CTDSPL2, RLIM, XIAP, JMY, ZNF638, XRN1, ZC3H11A, DCUN1D1, IFT80, PCNX1, BBX, ATXN7, HAPSTR1, DBT, MTX3, SOS1, ZNF639, ZBTB44,
ZHX1, KMT2C, ZBTB25, BLTP3B, AKAP10, HERC4, INPP5B, LONP2, DNAJB14, ZNF264, AKAP11, OGT, EVI5, SMAD2, USP34, SPOPL, MAML2, ZNF292, PIK3CA, MYSM1, CA5B, ZC3H6, UBE3A, BLTP1, CACUL1,
NHLRC3, RBAK, ZNF470, SBF2, SLC60A2, CNOT2, PPP1CB, SNX13, ASPA, ERCC6L2, PTPN4, ZNF493, ZNF528, JAK2, ZNF451, ZNF25, CLOCK, ZNF148, TTBK2, CHD9, RAPGEF6, PIKFYVE, DICER1, POLI, ZNF426,
ZNF529, GDAP2, POU2F1, THAP5, ZNF12, PDS5B, ZNF829, DYRK2, TET2, LNPK, MON2, AGO3, LIN7C, SCAND2P, SERINC5, UBN2, ZNF891, ALG10B, TMEM67, TUBE1, PTBP2, PHIP, TMEM260, DHFR2, RP11-274B21.1,
ZNF841, ZNF546, SNAPC3, FBXO3, LNPEP, SPPL2A, THAP6, OTUD7B, SLC25A36, KRABD5, CHM, ZNF37BP, LYST, PHC3, CEP44, UBXN2B, ZNF667, PPM1B, CLASP1, TFDP2, ZNF844, ARHGAP42, ZNF252P, PPP4R2, FEM1C,
DENND6A, ASCC1, VPS54, CCDC144BP, POLR2M, MDM4, NCOA1, TSNAX, ZNF566, SIKE1, USP53, RP11-437B10.1, DYRK1A, PIAS1, ZNF652, VPS13C, ANKRD26, ZNF37A, ATRX, SPIDR, SLC35F5, TSC1, AGTPBP1, UEVLD, LRP6,
ZNF615, ZNF773, ZFC3H1, ZFX, ZNF445, NAPB, ZNF347, FNIP1, STRN3, EEA1, KIF27, CEP120, N4BP2, MBD5, VCPIP1, MIGA1, CBLB, RP11-504P24.3, DPP8, SLC30A6, CCDC30, SLC25A16, GOLM2, NADK2, PLA2G12A,
MGA, SYNE1, ALMS1, PURA, ZNF440, SCAI, N4BP2L2, ZMYM2, DNAJC24, SHPRH, PFN1P2, SLC4A7, ANGEL2, PTPDC1, EXOC8, PEX13, ELF2, KCNT2, HCFC2, MORC3, CREBZF, FBXW7, DCAF16, WHAMMP2, SPEF2

Transcription factor: NCOA3 (nuclear receptor coactivator 3)
